# chromosome organization involved in meiotic cell cycle

Organism: Aspergillus nidulans FGSC A4
Source: Gene Ontology annotations
Aspect: biological process
Evidence codes: IBA biological aspect of ancestor

A process of chromosome organization that is involved in a meiotic cell cycle.

Genes annotated directly (3):
- ANIA_01237 (recombinase RAD51): involved in, IBA
- ANIA_03619 (MRX complex DNA-binding subunit): involved in, IBA
- ANIA_09092 (uncharacterized protein): involved in, IBA

Further genes annotated to more specific terms (7):
alpA, ANIA_00162, ANIA_03446, ANIA_03451, ANIA_05516, ANIA_07048, klpA

Identifier: GO:0070192
Synonyms: chromosome organisation involved in meiosis; meiotic chromosome organization
Parent terms: is a chromosome organization; is a meiotic cell cycle process
Child terms with annotated genes: homologous chromosome pairing at meiosis (4); synaptonemal complex assembly (2); meiotic chromosome condensation (1); meiotic telomere clustering (1); meiotic sister chromatid segregation (1); meiotic centromere clustering (2)
